# otic ganglion

Organism: Mus musculus
Source: Alliance of Genome Resources curated wild-type expression
Aspect: anatomical structure

Genes expressed here (7):
- Dbh (dopamine beta hydroxylase): (TS21, RNA in situ) PMID:8922421
- Phox2a (paired-like homeobox 2a): (TS24, knock-in reporter) PMID:10882479; (TS21, immunohistochemistry) PMID:8922421; 2 more
- Phox2b (paired-like homeobox 2b): (TS20, immunohistochemistry) PMID:22102600; (TS20, immunohistochemistry) PMID:21674689; 1 more
- Plxna3 (plexin A3): (TS24, RNA in situ) PMID:11241833
- Plxna4 (plexin A4): (TS24, RNA in situ) PMID:12591607
- Rgs4 (regulator of G-protein signaling 4): (TS21, RNA in situ) PMID:14627646
- Sox10 (SRY (sex determining region Y)-box 10): (TS20, immunohistochemistry) PMID:21674689

Identifier: EMAPA:36274
Parent terms: is a parasympathetic ganglion
